Organism: Rattus norvegicus
Source: miEAA, miRWalk GO mature

microRNAs (35):
rno-miR-130a-3p, rno-miR-30c-5p, rno-miR-214-3p, rno-miR-190a-5p, rno-miR-127-3p, rno-miR-132-3p, rno-miR-21-5p, rno-miR-23b-3p, rno-miR-208a-3p, rno-miR-494-3p, rno-miR-290, rno-miR-29c-3p, rno-miR-16-5p, rno-miR-338-3p, rno-miR-30b-5p, rno-miR-15b-5p, rno-miR-133b-3p, rno-miR-320-3p, rno-miR-182, rno-miR-124-3p, rno-miR-150-5p, rno-miR-383-5p, rno-miR-222-3p, rno-miR-96-5p, rno-miR-221-3p,
rno-miR-1-3p, rno-miR-30d-5p, rno-miR-378a-3p, rno-miR-34a-5p, rno-miR-29a-3p, rno-miR-382-5p, rno-miR-145-5p, rno-miR-30e-5p, rno-miR-30a-5p, rno-miR-342-3p

microRNA set: GO0043066 negative regulation of apoptotic process
